Organism: Caenorhabditis elegans
Source: Alliance of Genome Resources disease annotations
Evidence codes: IEA electronic annotation

Associated genes (1):
- T19C3.4 (HVA22/TB2/DP1 family protein): implicated via orthology, IEA based on REEP1 (Hsa)

Disease: autosomal recessive distal hereditary motor neuronopathy 6
An autosomal recessive distal hereditary motor neuronopathy characterized by onset of distal muscle weakness in early infancy and that has material basis in homozygous mutation in the REEP1 gene on chromosome 2p11.
Identifier: DOID:0081425
Synonyms: distal hereditary motor neuropathy, autosomal recessive 6; distal spinal muscular atrophy, autosomal recessive, 6; Distal Spinal Muscular Atrophy Type 6; DSMA6; HMNR6
Parent terms: is a autosomal recessive distal hereditary motor neuronopathy
